Autosomal recessive spastic paraplegia type 23
Homo sapiens, Orphanet rare diseases and associated genes

Autosomal recessive spastic paraplegia type 23 (SPG23) is a rare, complex type of hereditary spastic paraplegia that presents in childhood with progressive spastic paraplegia, associated with peripheral neuropathy, skin pigment abnormalities (i.e. vitiligo, hyperpigmentation, diffuse lentigines), premature graying of hair, and characteristic facies (i.e. thin with ''sharp'' features). The SPG23 phenotype has been mapped to a locus on chromosome 1q24-q32.

Identifier: ORPHA:101003
Parent terms: is a Autosomal recessive complex spastic paraplegia

Associated genes (1):
- DSTYK (dual serine/threonine and tyrosine protein kinase): disease-causing germline mutation(s), PMID:28157540
